GO term: microtubule
Organism: Rattus norvegicus
Source: Gene Ontology annotations
Aspect: cellular component
Evidence codes: IBA biological aspect of ancestor; IDA direct assay; IEA electronic annotation; ISO sequence orthology; ISS sequence or structural similarity; TAS traceable author statement
Any of the long, generally straight, hollow tubes of internal diameter 12-15 nm and external diameter 24 nm found in a wide variety of eukaryotic cells; each consists (usually) of 13 protofilaments of polymeric tubulin, staggered in such a manner that the tubulin monomers are arranged in a helical pattern on the microtubular surface, and with the alpha/beta axes of the tubulin subunits parallel to the long axis of the tubule; exist in equilibrium with pool of tubulin monomers and can be rapidly assembled or disassembled in response to physiological stimuli; concerned with force generation, e.g. in the spindle.
Identifier: GO:0005874
Synonyms: microtubuli; microtubulus
Parent terms: is a polymeric cytoskeletal fiber; part of microtubule cytoskeleton
Child terms with annotated genes: spindle microtubule (84); nuclear microtubule (1); cytoplasmic microtubule (131); dendritic microtubule (5); microtubule end (32)

Genes annotated directly (64):
- AABR07031491.2: is active in, IEA
- Apc (APC regulator of WNT signaling pathway): located in, IDA PMID:16767746; ISO
- Apoe (apolipoprotein E): located in, IDA PMID:19809892
- Arhgap4 (Rho GTPase activating protein 4): located in, IDA PMID:12414125
- Baiap2 (BAR/IMD domain containing adaptor protein 2): located in, IDA PMID:24639075
- Bin1 (bridging integrator 1): located in, ISS
- Camsap1 (calmodulin regulated spectrin-associated protein 1): located in, ISS; IEA; ISO
- Cdk5 (cyclin-dependent kinase 5): colocalizes with, IDA (part of brain) PMID:17491008
- Cdk5rap2 (CDK5 regulatory subunit associated protein 2): located in, ISS; IEA; ISO
- Cdk5rap3 (CDK5 regulatory subunit associated protein 3): colocalizes with, ISS | located in, ISO
- Clasp2 (cytoplasmic linker associated protein 2): located in, IDA PMID:11290329; ISO
- Cnn3 (calponin 3): located in, TAS PMID:12564930
- Cnp (2',3'-cyclic nucleotide 3' phosphodiesterase): is active in, IDA (part of cell cortex) PMID:16103231 | located in, ISO
- Crhbp (corticotropin releasing hormone binding protein): located in, IDA PMID:10524337
- Daxx (death-domain associated protein): located in, IDA PMID:18932217
- Dctn3 (dynactin subunit 3): located in, IDA PMID:9786090
- Dcx (doublecortin): located in, IDA PMID:19726658
- Disc1 (DISC1 scaffold protein): located in, IDA PMID:17202468
- Dnm1l (dynamin 1-like): is active in, IBA | located in, ISO
- Dnm2 (dynamin 2): is active in, IBA | located in, ISS; ISO
- Dpp9 (dipeptidyl peptidase 9): located in, ISO | part of, IEA
- Dpysl2 (dihydropyrimidinase-like 2): colocalizes with, ISS | located in, ISO
- Drc4 (dynein regulatory complex subunit 4): is active in, IBA | located in, ISO
- Dvl1 (dishevelled segment polarity protein 1): located in, IDA PMID:15608632
- Eif3a (eukaryotic translation initiation factor 3, subunit A): located in, IDA PMID:22613460
- Fgf13 (fibroblast growth factor 13): located in, ISS; IEA; ISO
- Gas2l2 (growth arrest-specific 2 like 2): colocalizes with, ISS | located in, ISO
- Grip1 (glutamate receptor interacting protein 1): located in, IDA PMID:15226318; IDA PMID:15912503
- Gsk3a (glycogen synthase kinase 3 alpha): located in, IDA PMID:8576078
- Gsk3b (glycogen synthase kinase 3 beta): located in, IDA PMID:8576078
- Hspa8 (heat shock protein family A (Hsp70) member 8): located in, IDA PMID:2527848
- Hsph1 (heat shock protein family H (Hsp110) member 1): colocalizes with, IEA | located in, ISO
- Katnal1 (katanin catalytic subunit A1 like 1): located in, IEA; ISS; ISO
- Kcnab2 (potassium voltage-gated channel subfamily A regulatory beta subunit 2): colocalizes with, IDA PMID:21357749
- Kif1a (kinesin family member 1A): is active in, IBA | located in, IDA PMID:12522103
- Kif2a (kinesin family member 2A): is active in, IBA | located in, ISO
- Kif5a (kinesin family member 5A): is active in, IBA | located in, IDA PMID:17202468
- Lrrc49 (leucine rich repeat containing 49): is active in, ISO
- Macf1 (microtubule-actin crosslinking factor 1): is active in, IBA | located in, ISS; ISO
- Map1b (microtubule-associated protein 1B): is active in, IBA | located in, IDA (part of brain) PMID:10640627; IEA
- Map2k1 (mitogen activated protein kinase kinase 1): located in, IDA PMID:10465442
- Map4 (microtubule-associated protein 4): is active in, ISO
- Mapre1 (microtubule-associated protein, RP/EB family, member 1): is active in, ISS; ISO | located in, ISS; ISO
- Mapre2 (microtubule-associated protein, RP/EB family, member 2): is active in, IEA
- Mapre3 (microtubule-associated protein, RP/EB family, member 3): colocalizes with, IEA | located in, ISO
- Mapt (microtubule-associated protein tau): colocalizes with, IDA (part of brain) PMID:17491008 | part of, IDA PMID:1396588
- Marcks (myristoylated alanine rich protein kinase C substrate): located in, IDA PMID:2332803
- Matcap1: is active in, ISS; IEA; ISO
- Mt3 (metallothionein 3): located in, IDA PMID:8911664
- Ror2 (receptor tyrosine kinase-like orphan receptor 2): located in, IDA PMID:15095375
- Slc8a1 (solute carrier family 8 member A1): located in, IDA PMID:16914199; IEA
- Slc8a2 (solute carrier family 8 member A2): located in, IDA PMID:16914199; IEA
- Slc8a3 (solute carrier family 8 member A3): located in, IDA PMID:16914199; IEA
- Spag4 (sperm associated antigen 4): located in, IDA PMID:10373309
- Sybu (syntabulin): colocalizes with, IEA | located in, IDA PMID:22975310; ISO
- Synj1 (synaptojanin 1): colocalizes with, IDA (part of retina) PMID:9428629
- Tiam1 (TIAM Rac1 associated GEF 1): located in, IDA PMID:11264310
- Tpgs1 (tubulin polyglutamylase complex subunit 1): is active in, IEA; ISO
- Tpgs2 (tubulin polyglutamylase complex subunit 2): is active in, IEA; ISO
- Tppp (tubulin polymerization promoting protein): colocalizes with, IBA; IEA | located in, ISO
- Tppp3 (tubulin polymerization-promoting protein family member 3): colocalizes with, IBA
- Ttll1 (TTL family tubulin polyglutamylase complex subunit L1): is active in, ISO
- Tuba1a (tubulin, alpha 1A): is active in, IBA | located in, TAS PMID:12379108; IEA; ISO
- Wdr44 (WD repeat domain 44): located in, IDA PMID:10464283

Genes annotated directly: located in, IEA (9):
Atat1, Camsap3, Cspp1, Map6d1, Nusap1, Spast, Tpx2, Tubal3, Tubg1

Genes annotated directly: located in, ISS; ISO (5):
- Arhgef2 (Rho/Rac guanine nucleotide exchange factor 2)
- Eml1 (EMAP like 1)
- Bex4 (brain expressed, X-linked 4)
- Dctn1 (dynactin subunit 1)
- Mta1 (metastasis associated 1)

Genes annotated directly: located in, IEA; ISO (23):
Aspm, Capn6, Cct2, Cct3, Cct4, Cct5, Cct7, Cct8, Cep57, Cfap100, Eml4, Fhdc1, Igbp1, Katnb1, Kif9, Map3k11, Map7d2, Mid1, Nav3, Polb, Sarm1, Tubg2, Wdr47

Genes annotated directly: located in, ISO (30):
Nin, Dync2h1, Hdac6, Dyrk1a, Septin9, Bag2, Clip1, Kif11, Ndrg1, Dync1i2, Iqgap1, Dysf, Gas2l1, Tcp1, Togaram1, Cct6a, Dync1h1, Mid2, Sirt2, Iqgap2, Bcl2l11, Lrpprc, Map2k2, Katnal2, Cdk2ap2,
Ccdc66, Tcp11l1, Shtn1, Dlg1, Spef1

Genes annotated directly: is active in, IBA (30):
- Aknad1 (AKNA domain containing 1)
- Dcdc2a (doublecortin domain containing 2a)
- Dcdc2c (doublecortin domain containing 2C)
- Dnm1 (dynamin 1)
- Dnm3 (dynamin 3)
- Kif12 (kinesin family member 12)
- Kif15 (kinesin family member 15)
- Kif17 (kinesin family member 17)
- Kif19 (kinesin family member 19)
- Kif1b (kinesin family member 1B)
- Kif1c (kinesin family member 1C)
- Kif20b (kinesin family member 20B)
- Kif21a (kinesin family member 21A)
- Kif21b (kinesin family member 21B)
- Kif22 (kinesin family member 22)
- Kif23 (kinesin family member 23)
- Kif24 (kinesin family member 24)
- Kif27 (kinesin family member 27)
- Kif28 (kinesin family member 28)
- Kif2b (kinesin family member 2B)
- Kif2c (kinesin family member 2C)
- Kif3c (kinesin family member 3C)
- Kif5b (kinesin family member 5B)
- Kif6 (kinesin family member 6)
- Kifc1 (kinesin family member C1)
- Kifc2 (kinesin family member C2)
- Mtcl1
- Mx1 (MX dynamin like GTPase 1)
- Mx2 (MX dynamin like GTPase 2)
- Opa1 (OPA1, mitochondrial dynamin like GTPase)

Genes annotated directly: is active in, IBA | located in, IEA; ISO (18):
Tuba4a, Tubb3, Akna, Fsd1, Tubb2b, Map1s, Tuba1b, Radil, Tubb6, Map6, Tubb5, Tubb4a, Tubb4b, Tubb2a, Kif14, Cenpe, Mtcl2, Tubb1

Genes annotated directly: is active in, IBA | located in, IEA (8):
Tube1, Tuba1c, Tuba1a-ps1, Map1a, Tuba3b, Tuba8, Tubd1, Tuba3a

Further genes annotated to more specific terms (180):
Bicd1, Apc2, Cfap53, Tmem214, Cimip2a, Ribc2, Cep57l1, Ttl, Cfap206, Chmp1a, Serp1, Map9, Spmip6, Saxo1, Kif18b, Rab3d, Spag5, Cfap68, Haus1, Ube2m, Spmip10, Fam161b, Pde4dip, Arfgef2, Clip2,
Spag8, Haus8, Tubgcp3, Chmp5, Saxo4, Knstrn, Spmip5, Ift70b, Cfap52, Tpt1l2, Ckap5, Zfp804a, Mns1, Srprb, Cimip2b, Slain2, Kif18a, Enkur, Chmp2a, Chmp6, Cfap141, Cfap95, Nckap5l, Cul3, Diaph1,
Tekt4, Haus5, Pafah1b1, Chmp4b, Togaram2, Dusp21, Clasp1, Chmp2b, Ska1, Camsap2, Dynlt3, Mtus2, Spmip9, Ska2l1, Calm1, Poln, Dnai7, Trpv4, Kif3a, Calm3, Calm2, Enkd1, Cfap210, Tekt1, Saxo2,
Dcxr, Dync2li1, Cfap144, Misp, Spmip11, Cfap90, Ribc1, Haus4, Gtse1, Fam110a, Eml3, Numa1, Tektl1, Bcl10, Tekt2, Fam161a, Psrc1, Zw10, Spaca9, Cfap45, Plk1, Chmp7, Rab11a, Klhl22, Tekt3,
Tpt1l3, Dstl1, Parp4, Ccdc57, Ift70a2, Synj2, Bbln, Efcab6, Dst, Gramd2b, Efhb, Pacrg, Saxol1, Snph, Cdk1, Aurkb, Cenpv, Cimip2c, Clip3, Chmp1b, Birc5, Selenos, Ska2, Spmip8, Slain1,
Ska3, Cfap107, Efhc1, Reep4, Arhgap18, Kifap3, Cfap126, Rmdn1, Klhl21, Haus2, Kntc1, Chmp3, Bysl, Cimap1d, Abraxas2, Ift70a1, Map10, Tektip1, Hnrnpu, Haus6, Reep3, Reep2, Sctr, Hid1, Aurkc,
Cep295, Cfap161, Pierce1, Cfap276, Chmp4c, Tekt5, Csnk1d, Cfap77, Rpgrip1l, Cfap96, Rmdn3, Efhc2, Cep162, Bcas3, Arl3, Cfap20, Cyld, Haus3, Haus7, Rmdn2, Clmp, Bod1, Pierce2, Drd4, Nme7,
Cltc, Tpt1, Dynlt1, Ccsap, Aurka
